microRNA set: Rhag
Species: Mus musculus
Database: miEAA, miRTarBase mature

microRNAs (12):
- mmu-miR-5125
- mmu-miR-3085-3p
- mmu-miR-3470a
- mmu-miR-1981-5p
- mmu-miR-3064-5p
- mmu-miR-335-5p
- mmu-miR-188-5p
- mmu-miR-1971
- mmu-miR-5127
- mmu-miR-150-5p
- mmu-miR-3110-5p
- mmu-miR-3087-3p
